GO term: histone crotonyltransferase activity
Species: Homo sapiens
Database: Gene Ontology annotations
Description: Catalysis of the reaction: crotonyl-CoA + histone = CoA + crotonyl-histone.
Identifier: GO:0140068
Parent terms: is a peptide crotonyltransferase activity; is a histone modifying activity
Aspect: molecular function
Evidence codes: IDA direct assay

Genes annotated directly (1):
- EP300 (EP300 lysine acetyltransferase): enables, IDA PMID:25818647
